Organism: Rattus norvegicus
Source: miEAA, miRBase Seed family mature

microRNAs (1):
rno-miR-327

microRNA set: CUUGAGG
